Compound: IMETIT
Species: Homo sapiens
Database: DGIdb

Targets (6):
- CYP2D6 (cytochrome P450 family 2 subfamily D member 6 (gene/pseudogene)): DTC
- CYP3A4 (cytochrome P450 family 3 subfamily A member 4): DTC
- EHMT2 (euchromatic histone lysine methyltransferase 2): DTC
- HRH3 (histamine receptor H3): agonist; GuideToPharmacology
- HRH4 (histamine receptor H4): agonist; GuideToPharmacology
- THPO (thrombopoietin): DTC
